# spinocerebellar ataxia 19/22

Organism: Xenopus laevis
Source: Alliance of Genome Resources disease annotations
Evidence codes: IEA electronic annotation

An autosomal dominant cerebellar ataxia that is characterized by mild cerebellar ataxia, cognitive impairment, myoclonus and tremor.

Associated genes (2):
- kcnd3.L (potassium channel, voltage gated Shal related subfamily D, member 3 L homeolog): implicated via orthology, IEA based on KCND3 (Hsa)
- kcnd3.S (potassium channel, voltage gated Shal related subfamily D, member 3 S homeolog): implicated via orthology, IEA based on KCND3 (Hsa)

Identifier: DOID:0050970
Synonyms: SCA19; SCA22; spinocerebellar ataxia 19; spinocerebellar ataxia 22; spinocerebellar ataxia type 19/22
Parent terms: is a autosomal dominant cerebellar ataxia
